Organism: Homo sapiens
Source: Rat Genome Database disease ontology annotations
Evidence codes: EXP inferred from experiment; IAGP association of genotype and phenotype; IDA direct assay; IEP expression pattern; TAS traceable author statement

Genes annotated directly (34):
- NPPB (natriuretic peptide B): IEP PMID:17273651
- NTRK2 (neurotrophic receptor tyrosine kinase 2): onset, IAGP PMID:16702999
- ACSS2 (acyl-CoA synthetase short chain family member 2): treatment, IEP PMID:22384010
- KSR2 (kinase suppressor of ras 2): EXP from CTD PMID:29273807
- POMC (proopiomelanocortin): TAS PMID:11874690
- MC4R (melanocortin 4 receptor): EXP from CTD PMID:29273807; IAGP PMID:11443223; IAGP PMID:12588803
- ADCY3 (adenylate cyclase 3): EXP from CTD PMID:29311637
- PPARA (peroxisome proliferator activated receptor alpha): treatment, IEP PMID:27051590
- AQP7 (aquaporin 7): IEP PMID:17566090
- CYP2E1 (cytochrome P450 family 2 subfamily E member 1): IEP PMID:12883487
- APOB (apolipoprotein B): treatment, IEP PMID:27051590
- PPARGC1A (PPARG coactivator 1 alpha): treatment, IEP PMID:27051590
- HIF1A (hypoxia inducible factor 1 subunit alpha): IEP PMID:16046292
- MCHR1 (melanin concentrating hormone receptor 1): onset, IAGP PMID:16186414
- VLDLR (very low density lipoprotein receptor): treatment, IEP PMID:27051590
- LEP (leptin): EXP from CTD PMID:15070752
- CPE (carboxypeptidase E): IEP PMID:12530526
- SCARB1 (scavenger receptor class B member 1): treatment, IEP PMID:27051590
- CYP7A1 (cytochrome P450 family 7 subfamily A member 1): treatment, IEP PMID:27051590
- NPY2R (neuropeptide Y receptor Y2): IAGP PMID:15855352
- PCSK1 (proprotein convertase subtilisin/kexin type 1): TAS PMID:11874690
- LPIN1 (lipin 1): IEP PMID:17563064
- PPARG (peroxisome proliferator activated receptor gamma): IAGP from ClinVar PMID:25157153
- LEPR (leptin receptor): EXP from CTD PMID:9537324
- GHRL (ghrelin and obestatin prepropeptide): IDA PMID:19188925
- CCK (cholecystokinin): IEP PMID:17443025
- HMGCR (3-hydroxy-3-methylglutaryl-CoA reductase): treatment, IEP PMID:27051590
- KCNMA1 (potassium calcium-activated channel subfamily M alpha 1): EXP from CTD PMID:21708048
- BBS4 (Bardet-Biedl syndrome 4): susceptibility, IAGP PMID:17003356
- APLN (apelin): IEP PMID:15970339; IEP PMID:19756893
- AGER (advanced glycosylation end-product specific receptor): treatment, IDA PMID:22828946
- IL1RN (interleukin 1 receptor antagonist): IEP PMID:11889184
- BDNF (brain derived neurotrophic factor): EXP from CTD PMID:21708048
- CTNNBL1 (catenin beta like 1): susceptibility, IAGP PMID:19245693

Shown not to apply (1):
- CTNNBL1 : no association, IAGP PMID:19228371

Further genes annotated to more specific terms (1):
CEP19

Disease: morbid obesity
The condition of weighing two, three, or more times the ideal weight, so called because it is associated with many serious and life-threatening disorders. In the BODY MASS INDEX, morbid obesity is defined as having a BMI greater than 40.0 kg/m2.
Identifier: DOID:11981
Synonyms: morbid obesities; severe obesities; severe obesity
Parent terms: is a obesity
Child terms with annotated genes: congenital leptin deficiency (2); Morbid Obesity and Spermatogenic Failure (1); Leptin Receptor Deficiency (1)
